Relations of Homo sapiens DRD5P2 in curated interaction databases, through Pathway Commons

DRD5P2 interacts with RIGI (BioGRID) [PMID 32513696].